# ATP-dependent chromatin remodeler activity

Organism: Mus musculus
Source: Gene Ontology annotations
Aspect: molecular function
Evidence codes: IBA biological aspect of ancestor; IDA direct assay; IEA electronic annotation; ISO sequence orthology; ISS sequence or structural similarity; NAS non-traceable author statement

An activity, driven by ATP hydrolysis, that modulates the contacts between histones and DNA, resulting in a change in chromosome architecture within the nucleosomal array, leading to chromatin remodeling.

Genes annotated directly (18):
- Arid1a (AT-rich interaction domain 1A): enables, IDA PMID:23129809; ISO
- Cecr2 (CECR2, histone acetyl-lysine reader): enables, ISO; IEA
- Chd1l (chromodomain helicase DNA binding protein 1-like): enables, ISS; IEA; ISO
- Chd3 (chromodomain helicase DNA binding protein 3): enables, IBA; IEA; ISO
- Chd4 (chromodomain helicase DNA binding protein 4): enables, ISS; IBA; IEA; ISO
- Chd8 (chromodomain helicase DNA binding protein 8): enables, ISS; IBA; IEA
- Chrna4 (cholinergic receptor, nicotinic, alpha polypeptide 4): enables, ISO
- Ercc6 (excision repair cross-complementing rodent repair deficiency, complementation group 6): enables, ISS; IBA; IEA; ISO
- Hells (helicase, lymphoid specific): enables, IDA PMID:22946062; IBA
- Ino80 (INO80 complex subunit): enables, IEA
- Morc2a (microrchidia 2A): enables, ISS; ISO
- Morc2b (microrchidia 2B): enables, ISS; ISO
- Smarca1 (SNF2 related chromatin remodeling ATPase 1): contributes to, ISO | enables, ISO
- Smarca4 (SWI/SNF related, matrix associated, actin dependent regulator of chromatin, subfamily a, member 4): enables, IDA (part of transcription initiation-coupled chromatin remodeling; part of positive regulation of cold-induced thermogenesis; occurs in brown adipocyte; occurs in nucleus) PMID:34910916; IEA; ISO
- Smarca5 (SNF2 related chromatin remodeling ATPase 5): enables, ISS; IEA; ISO
- Smarcad1 (SNF2 related chromatin remodeling ATPase with DExD box 1): enables, ISS; IEA
- Smarcc2 (SWI/SNF related BAF chromatin remodeling complex subunit C2): enables, ISO
- Srcap (Snf2-related CREBBP activator protein): contributes to, ISO | enables, IEA; ISO

Genes annotated directly: enables, IEA; ISO (9):
Arid2 Atrx Hltf Smarcb1 Smarcc1 Smarcd1 Smarcd2 Smarcd3 Smarce1

Genes annotated directly: enables, IBA (6):
- Chd1 (chromodomain helicase DNA binding protein 1)
- Chd2 (chromodomain helicase DNA binding protein 2)
- Chd5 (chromodomain helicase DNA binding protein 5)
- Chd6 (chromodomain helicase DNA binding protein 6)
- Chd7 (chromodomain helicase DNA binding protein 7)
- Rad54l2 (RAD54 like 2 (S. cerevisiae))

Complexes and other annotated entities (44):
- Brain-specific SWI/SNF ATP-dependent chromatin remodeling complex, ARID1B-SMARCA4 variant: enables, NAS PMID:10078207
- SWI/SNF ATP-dependent chromatin remodeling complex, ACTL6A-ARID1B-SMARCA2 variant: enables, NAS PMID:10078207
- SWI/SNF ATP-dependent chromatin remodeling complex, ACTL6A-ARID1A-SMARCA4 variant: enables, NAS PMID:10078207
- Brain-specific SWI/SNF ATP-dependent chromatin remodeling complex, ARID1A-SMARCA2 variant: enables, NAS PMID:10078207
- GBAF (SWI/SNF) ATP-dependent chromatin remodeling complex, ACTL6B-BICRAL-SMARCA2 variant: enables, NAS PMID:29374058
- Neuron-specific SWI/SNF ATP-dependent chromatin remodeling complex, ARID1B-SMARCA4 variant: enables, NAS PMID:10078207
- Muscle cell-specific SWI/SNF ATP-dependent chromatin remodeling complex, ACTL6A-ARID1A-SMARCA4 variant: enables, NAS PMID:10078207
- SWI/SNF ATP-dependent chromatin remodeling complex, ACTL6A-ARID1B-SMARCA4 variant: enables, NAS PMID:10078207
- Polybromo-associated SWI/SNF ATP-dependent chromatin remodeling complex, ACTL6A variant: enables, NAS PMID:10078207
- Muscle cell-specific SWI/SNF ATP-dependent chromatin remodeling complex, ACTL6B-ARID1B-SMARCA2 variant: enables, NAS PMID:10078207
- Neuron-specific SWI/SNF ATP-dependent chromatin remodeling complex, ARID1B-SMARCA2 variant: enables, NAS PMID:10078207
- GBAF (SWI/SNF) ATP-dependent chromatin remodeling complex, ACTL6B-BICRA-SMARCA4 variant: enables, NAS PMID:29374058
- Polybromo-associated SWI/SNF ATP-dependent chromatin remodeling complex, ACTL6B variant: enables, NAS PMID:10078207
- Muscle cell-specific SWI/SNF ATP-dependent chromatin remodeling complex, ACTL6B-ARID1A-SMARCA4 variant: enables, NAS PMID:10078207
- GBAF (SWI/SNF) ATP-dependent chromatin remodeling complex, ACTL6B-BICRA-SMARCA2 variant: enables, NAS PMID:29374058
- Neuron-specific SWI/SNF ATP-dependent chromatin remodeling complex, ARID1A-SMARCA2 variant: enables, NAS PMID:10078207
- Muscle cell-specific SWI/SNF ATP-dependent chromatin remodeling complex, ACTL6A-ARID1A-SMARCA2 variant: enables, NAS PMID:10078207
- GBAF (SWI/SNF) ATP-dependent chromatin remodeling complex, ACTL6A-BICRAL-SMARCA2 variant: enables, NAS PMID:29374058
- CERF chromatin remodelling complex, Smarca1 variant: enables, NAS PMID:34197713
- WICH chromatin remodelling complex: enables, IDA PMID:11980720
- Neural progenitor-specific SWI/SNF ATP-dependent chromatin remodeling complex, ARID1A-SMARCA4 variant: enables, NAS PMID:10078207
- GBAF (SWI/SNF) ATP-dependent chromatin remodeling complex, ACTL6A-BICRA-SMARCA4 variant: enables, NAS PMID:29374058
- Muscle cell-specific SWI/SNF ATP-dependent chromatin remodeling complex, ACTL6A-ARID1B-SMARCA2 variant: enables, NAS PMID:10078207
- Neural progenitor-specific SWI/SNF ATP-dependent chromatin remodeling complex, ARID1B-SMARCA4 variant: enables, NAS PMID:10078207
- CERF chromatin remodelling complex, Smarca5 variant: enables, NAS PMID:34197713
- Muscle cell-specific SWI/SNF ATP-dependent chromatin remodeling complex, ACTL6B-ARID1B-SMARCA4 variant: enables, NAS PMID:10078207
- B-WICH chromatin remodelling complex: enables, NAS PMID:12769854
- GBAF (SWI/SNF) ATP-dependent chromatin remodeling complex, ACTL6A-BICRAL-SMARCA4 variant: enables, NAS PMID:29374058
- Embryonic stem cell-specific SWI/SNF ATP-dependent chromatin remodeling complex: enables, NAS PMID:10078207
- Neural progenitor-specific SWI/SNF ATP-dependent chromatin remodeling complex, ARID1B-SMARCA2 variant: enables, NAS PMID:10078207
- Muscle cell-specific SWI/SNF ATP-dependent chromatin remodeling complex, ACTL6A-ARID1B-SMARCA4 variant: enables, NAS PMID:10078207
- SWI/SNF ATP-dependent chromatin remodeling complex, ACTL6A-ARID1A-SMARCA2 variant: enables, NAS PMID:10078207
- SWI/SNF ATP-dependent chromatin remodeling complex, ACTL6B-ARID1A-SMARCA2 variant: enables, NAS PMID:10078207
- SWI/SNF ATP-dependent chromatin remodeling complex, ACTL6B-ARID1A-SMARCA4 variant: enables, NAS PMID:10078207
- Muscle cell-specific SWI/SNF ATP-dependent chromatin remodeling complex, ACTL6B-ARID1A-SMARCA2 variant: enables, NAS PMID:10078207
- Neuron-specific SWI/SNF ATP-dependent chromatin remodeling complex, ARID1A-SMARCA4 variant: enables, NAS PMID:10078207
- SWI/SNF ATP-dependent chromatin remodeling complex, ACTL6B-ARID1B-SMARCA2 variant: enables, NAS PMID:10078207
- GBAF (SWI/SNF) ATP-dependent chromatin remodeling complex, ACTL6A-BICRA-SMARCA2 variant: enables, NAS PMID:29374058
- Brain-specific SWI/SNF ATP-dependent chromatin remodeling complex, ARID1A-SMARCA4 variant: enables, NAS PMID:10078207
- SRCAP chromatin remodeling complex: enables, NAS PMID:16634648
- GBAF (SWI/SNF) ATP-dependent chromatin remodeling complex, ACTL6B-BICRAL-SMARCA4 variant: enables, NAS PMID:29374058
- SWI/SNF ATP-dependent chromatin remodeling complex, ACTL6B-ARID1B-SMARCA4 variant: enables, NAS PMID:10078207
- Neural progenitor-specific SWI/SNF ATP-dependent chromatin remodeling complex, ARID1A-SMARCA2 variant: enables, NAS PMID:10078207
- Brain-specific SWI/SNF ATP-dependent chromatin remodeling complex, ARID1B-SMARCA2 variant: enables, NAS PMID:10078207

Further genes annotated to more specific terms (4):
Daxx, Myd88, Rsf1, Smarca2

Identifier: GO:0140658
Synonyms: ATP hydrolysis-dependent chromatin remodeler activity; ATP-dependent chromatin remodeller activity; ATPase-dependent chromatin remodeler activity
Parent terms: is a ATP-dependent activity, acting on DNA
Child terms with annotated genes: ATP-dependent histone chaperone activity (3); histone octamer slider activity (6)
